Organism: Homo sapiens
Source: Rat Genome Database disease ontology annotations
Evidence codes: EXP inferred from experiment; IAGP association of genotype and phenotype

Genes annotated directly (1):
- PNPT1 (polyribonucleotide nucleotidyltransferase 1): EXP from CTD; IAGP from ClinVar; IAGP from OMIM; 4 more

Disease: spinocerebellar ataxia 25
An autosomal dominant cerebellar ataxia that is characterized by ataxia and sensory neuropathy, has material basis in repeat CAG expansion on chromosome 2p15-p21.
Identifier: DOID:0050974
Synonyms: SCA25; spinocerebellar ataxia type 25
Parent terms: is a autosomal dominant cerebellar ataxia
